regulation of skeletal muscle tissue growth
Sus scrofa, Gene Ontology annotations

Any process that modulates the frequency, rate or extent of skeletal muscle growth.

Identifier: GO:0048631
Parent terms: is a regulation of developmental growth
Regulates: regulates skeletal muscle tissue growth
Child terms with annotated genes: negative regulation of skeletal muscle tissue growth (1); positive regulation of skeletal muscle tissue growth (2)
Aspect: biological process
Evidence codes: IEA electronic annotation

Genes annotated directly (1):
- DLL1 (delta like canonical Notch ligand 1): involved in, IEA

Further genes annotated to more specific terms (2):
- ACTN3 (actinin alpha 3)
- MSTN (myostatin)
